Disease: multiple endocrine neoplasia type 4
Species: Xenopus tropicalis
Database: Alliance of Genome Resources disease annotations
Description: A multiple endocrine neoplasia that is characterized by hyperparathyroidism and multiple endocrine tumors and that has material basis in mutations in the CDKN1B gene on chromosome 12p13 resulting in a reduction in the amount of functional p27 tumor suppressor protein which allows cells to grow and divide unchecked.
Identifier: DOID:0080137
Synonyms: MEN4; multiple endocrine neoplasia, type IV
Parent terms: is a autosomal dominant disease; is a multiple endocrine neoplasia
Evidence codes: IEA electronic annotation

Associated genes (1):
- cdkn1b (cyclin-dependent kinase inhibitor 1B (p27, Kip1)): implicated via orthology, IEA based on CDKN1B (Hsa)
